# cardiac chamber formation

Organism: Rattus norvegicus
Source: Gene Ontology annotations
Aspect: biological process
Evidence codes: IEA electronic annotation; ISO sequence orthology

The developmental process pertaining to the initial formation of a cardiac chamber from unspecified parts. A cardiac chamber is an enclosed cavity within the heart.

Genes annotated directly (3):
- Notch1 (notch receptor 1): involved in, IEA; ISO
- Ednra (endothelin receptor type A): involved in, ISO
- Tbx20 (T-box transcription factor 20): acts upstream of or within, ISO | involved in, ISO

Further genes annotated to more specific terms (8):
Bmp2, Hand1, Hand2, Mef2c, Mesp1, Nkx2-5, Smarcd3, Tbx5

Identifier: GO:0003207
Synonyms: heart chamber formation
Parent terms: is a anatomical structure formation involved in morphogenesis; part of cardiac chamber morphogenesis
Child terms with annotated genes: cardiac atrium formation (2); cardiac ventricle formation (8)
